Gene set: degrade in 2PN
Species: Homo sapiens
Database: Enrichr library Enrichr Users Contributed Lists 2020
Set type: gene lists contributed by users
Resource: https://maayanlab.cloud/Enrichr

Genes (453):
KRTAP10-3, IFI27L1, RPL9, SF3B5, HERPUD2, EMB, PIGX, CYB5A, RPIA, FOS, ZNF800, FMN2, RPL22, GUCY2C, STUB1, RSPH4A, HNRNPL, PARD6A, SLC35B3, FLI1, KLHL2, ROMO1, FAM76A, LUC7L, DYNC1LI1,
TSPAN3, MEA1, PMVK, TIMP1, GLRX2, CHMP2A, UQCR11, UTP14A, PARK7, UTP18, SLC16A10, SNCB, MYCBP2, PRDX6, MINPP1, RPS26, FBXO32, PLEKHH1, PMPCA, PPP2R5A, AMFR, PTS, FAM174A, CARHSP1, YBX3,
TTBK2, POLR2J2, RPL34, SNF8, UBXN2A, NOMO1, DNTTIP1, MKRN1, GTF2B, RNASEH2C, DRAP1, PDIA5, APLF, MRPL21, IKBIP, GCLM, USP22, GLCCI1, NAA11, GALNT11, ENPP1, POLR2J3, CLDN10, KRTAP10-10, DST,
RAMP1, CLK1, TSR3, SYAP1, PDCD2L, DUS1L, PSMA1, RPL23, CRLS1, NOMO2, PSTK, TMEM223, VPS51, TNPO2, ERVFRD-1, DNAAF19, SIAH1, POLH, LRPPRC, CEP104, TPT1P8, TMA16, FAM209B, RBM28, CCZ1,
DHCR24, GRIP1, LSM6, CDK8, GPR153, TCEAL3, TRAPPC2L, TMEM14A, MPLKIP, RPL21, LATS2, DENND4A, MRPL28, KRTAP10-11, CAPZA2, ANKRD31, SMN2, TMBIM4, MRPL13, MZT2B, GTF2H2, MAP1LC3B2, RNF115, TCF15, PDSS1,
TCEAL5, TOPBP1, RNASET2, CTNNAL1, DCX, MKRN4P, FTX, TTC19, CFDP1, CASP9, ABCG2, GALNT18, CRISPLD2, SOHLH1, SIRT7, LYPLAL1, MAPK14, ALG14, GLT8D1, LMAN2L, SH3GL1, TRERF1, RHOT1, UTP14C, KCNG2,
COX4I1, EFHD2, NOL9, CDKL3, TIMM10, MLLT1, KRAS, SLC29A4, TMEM70, NENF, HEMK2, VCL, NDUFA1, PPP2CB, TCAM1P, ZNF880, RIN2, NDUFS7, MED10, MGAT4B, GJA1, CLN5, FKBP2, MAP2K2, DCBLD2,
RBM10, MIEN1, DNAJC21, MT2A, CDR1, KCNRG, ITGB4, FUNDC2, NELL1, CDKN1C, STAT2, GALE, PRR7, PIH1D1, ANP32B, TMEM263, B3GNT7, DNAI1, EGR1, NUP210, MIMS2, NOMO3, TRIM14, U2AF1, KRTAP10-8,
SBF2, RPL4, RND3, ARMC10, CKLF, SNX22, GPX4, VAPA, POLE2, CCNB1IP1, SMIM13, ZDHHC2, RWDD2B, KLF6, SLC15A1, SOX4, TNFAIP6, EBNA1BP2, CTNNB1, MRPL23, DHX32, ZFAND3, KLHL26, RBFOX3, UBE2B,
ZNF580, RPS26P11, UEVLD, VEGFC, GTF2H2C, FAIM, FEZF2, OMA1, RPS25, LOXL3, FFAR4, DPYSL5, POLR2J, MAP1LC3B, ZNF561, RPS7, RMDN2, NAPEPLD, PLK2, REEP5, TSC22D2, GGCT, PTCHD4, CCDC167, NKIRAS1,
COX17, TRAPPC2, KRTAP10-9, TOM1, SRSF2, SRSF9, EAF1, ACKR2, NDUFC1, IGF2BP2, TMEM205, GALK2, BBS2, ZNF562, AP1S1, GPR180, PPP3CC, IFI27L2, RPL17, CRIM1, HECA, TMSB10, RASL11A, FAM209A, TPT1,
PPP2R3A, TSPAN4, GPR137B, BOD1, SLX4, AARD, CLIC1, MYLIP, NUBPL, ARL6, RBP1, TPST1, PRKDC, TRIP13, KRTAP10-2, IL9, KRTAP10-6, DUSP6, NAA38, MT1X, PABPN1, PET117, KLF13, CPEB3, MRPL16,
PRKCI, PSMC3, STIM1, PWWP2A, PPP1R21, USP42, RANBP1, RPS2, REV3L, MAGED2, NDUFS5, TMEM68, CABLES1, NDUFA3, GUK1, TXNL4A, B2M, GCFC2, IFI27, NEIL3, GTF2H2C_2, PIGP, SMAD6, ZNF7, AASDHPPT,
PODXL, ERGIC3, ANXA5, DCTN6, CENPW, RPL39, FSTL5, KRTAP10-5, KRTAP10-4, MAP2K4, GLRX5, GADD45GIP1, PPP2R5E, ZNF706, DTYMK, PDCD5, ABT1, E4F1, APEX1, GLIPR1L2, RPL36AL, PLD3, SLIRP, ARPC3, MAP4K4,
PIGW, EDF1, PTPMT1, KRT10, GPR18, ETFB, FDX1, CENPA, NDUFA11, FAM3C, CEP72, NDUFB1, EXOC8, NDUFS6, MEX3D, DNPH1, GABPB2, RAB13, NFU1, GPC3, NUP35, TRAPPC5, TNRC6B, APOA2, SEMA4G,
UBE2Q2, HSPE1, MAP1LC3A, TIMD4, NDUFAF2, RFC4, RPP40, CDYL, SKIL, METTL5, TIAL1, SMN1, ACTR3B, CHUK, HNRNPAB, RPL38, RPL19, CYP2U1, USO1, PDS5B, DYNC2LI1, TXN, USP46, EBPL, P4HA2,
ZNF266, TNNI3, SARNP, SLC25A33, ZNF846, CBX4, ERMARD, VPS54, DNAJC3, MALAT1, DENND6A, IGFBP5, AEBP2, BOD1L2, PRKAR2B, MECOM, WDR49, RHBDD2, PGAM1, OR8G1, LIMS1, ZNF367, ZNF454, PXMP2, FAM216A,
CHRAC1, TMEM87B, SDF2L1, SRXN1, REPS2, PGAM4, TMEM256, NAA10, STON2, KRTAP10-12, KRTAP10-1, TMEM51, RPL6, TUBGCP2, GCSH, SLC36A1, SUCLG2, CELA1, AGR2, PPID, CCZ1B, PARD6G, RAC1, RPL7A, TRPV1,
ALKBH2, RPL36A, MZT2A
